Increased Circulating Iron Level (MP:0008810)
Mus musculus, Enrichr library KOMP2 Mouse Phenotypes 2022

Set type: genes associated with a phenotype
Resource: https://www.mousephenotype.org/

Genes (67):
Acsf3, Agl, Ap2a2, Ap4m1, Apbb1ip, Apoo, Bach2, Bbof1, Bhlhe40, Bmp6, Ccnd2, Clpp, Cmpk1, Crlf3, Ctsa, Cyb561, Dip2a, Dpp9, Duoxa2, Epg5, Ergic2, Exoc3l2, Faah, Fancd2, Fnip2,
Gmds, Gprin1, Gria1, Hbs1l, Hexb, Hjv, Itsn1, Krt9, Ldlr, Lepr, Lrp1b, Lrrk1, Myl4, Naaa, Ncf2, Nek9, Nptn, Nr0b1, Nr1d1, Odf1, Otp, Pcsk2, Pde10a, Prkcz, Prmt5,
Prrg2, Ptprd, Rln3, Sema3f, Sgsm1, Slc1a1, Slc38a10, Slc7a2, Sst, Susd6, Tfr2, Tmed3, Tppp, Trim56, Trpc3, Tspan17, Zfyve28
